Organism: Homo sapiens
Source: Enrichr library Rare Diseases AutoRIF ARCHS4 Predictions
Set type: genes associated with a disease
Resource: https://amp.pharm.mssm.edu/geneshot/

Genes (200):
ACOD1, ACSL1, ADA2, ADORA2A, ADPRH, AMPD3, APOL3, APOL6, ARAP1, ARID5A, ATF5, BCL3, C1QA, C1QC, C3AR1, CCL3L3, CCR1, CCR5, CCRL2, CD274, CD4, CD40, CD48, CD53, CD68,
CD80, CD86, CH507-9B2.1, CMPK2, CSK, CTSH, CTSZ, CXCL11, CYBA, CYTH1, CYTH4, DHX58, DOCK2, DRAM1, DTX3L, DUSP2, DUSP5, EHD1, ELF4, ELL, EMILIN2, EPSTI1, FCER1G, FCGR2B, FCGRT,
FLVCR2, FTL, GBP1, GBP2, GBP4, GMIP, GPR132, GPR84, GRAMD1A, GRN, HCK, HCLS1, HELZ2, HLA-A, HLA-B, HLA-DMB, HLA-DPB1, HLA-DRB1, HLA-E, ICAM1, IFI30, IFI35, IFIH1, IFIT2, IFIT3,
IFNGR2, IL10, IL10RA, IL15RA, IL1RN, IL27, IL4R, IRF1, IRF5, IRF7, IRF9, ISG20, LACTB, LAP3, LAPTM5, LCP1, LCP2, LGALS9, LILRA3, LILRB1, LILRB2, LILRB3, LILRB4, LILRB5, LITAF,
LSP1, LYN, MAN2B1, MAPKAPK2, MGAT1, MMP19, MOB3C, MSC, MX1, MX2, MYO1G, MYO9B, NCF1, NCF1C, NCF2, NCKAP1L, NEURL3, NFKB1, NFKB2, NFKBIE, NINJ1, NIPAL4, NLRC5, NOD2, NPL,
OAS1, OAS2, OAS3, OASL, OGFR, OSCAR, PARP10, PARP12, PARP14, PFKFB3, PIK3AP1, PIK3R5, PILRA, PIM3, PLAUR, PLEKHO1, PLEKHO2, PML, PPP1R18, PRKCD, PSAP, PTPN1, PTPN6, RAB7B, RAPGEF1,
RASSF5, RELB, RFTN1, RHOG, RNF19B, RSAD2, RUNX3, SBNO2, SHFL, SIGLEC1, SIGLEC9, SLAMF1, SLAMF7, SLC15A3, SLC2A6, SLC43A2, SOCS1, SOCS3, SOD2, SPHK1, SPI1, SQOR, SRC, STAT5A, STAT6,
STX11, TAP1, TCIRG1, TFEB, THEMIS2, TICAM1, TLR2, TNF, TNFAIP2, TNFAIP8, TNFRSF14, TNFRSF1B, TNFSF9, TNIP1, TOM1, TRAF1, TRIM22, TRIM25, TSPAN33, TYMP, TYROBP, UNC93B1, VAV1, ZC3H12A, ZNFX1

Set: Dermatomyositis
